resistance to chemicals: decreased (zaragozic acid C)
Saccharomyces cerevisiae S288C, Saccharomyces Genome Database phenotype annotations

Parent terms: is a resistance to chemicals: decreased

Genes whose perturbation gives this phenotype (13):
- VPS5 (sorting nexin 1): null, heterozygous diploid, systematic mutation set PMID:24360837
- NPR3 (Npr3p): null, homozygous diploid, systematic mutation set PMID:24360837
- CTF8 (Ctf8p): null, heterozygous diploid, systematic mutation set PMID:24360837
- SLM1 (phosphatidylinositol 4,5-bisphosphate-binding protein): null, homozygous diploid, systematic mutation set PMID:24360837
- ERG9 (bifunctional farnesyl-diphosphate farnesyltransferase/squalene synthase): null, heterozygous diploid, systematic mutation set PMID:24360837
- DFG16 (Dfg16p): null, homozygous diploid, systematic mutation set PMID:24360837
- TDA10 (putative ATP-dependent kinase): null, heterozygous diploid, systematic mutation set PMID:24360837
- NNF2 (Nnf2p): null, homozygous diploid, systematic mutation set PMID:24360837
- BSD2 (Bsd2p): null, homozygous diploid, systematic mutation set PMID:24360837
- YGR122W (uncharacterized protein): null, homozygous diploid, systematic mutation set PMID:24360837
- NPR2 (nitrogen permease regulating protein NPR2): null, homozygous diploid, systematic mutation set PMID:24360837
- ERG12 (mevalonate kinase): null, heterozygous diploid, systematic mutation set PMID:24360837
- ATG17 (protein kinase regulatory subunit ATG17): null, heterozygous diploid, systematic mutation set PMID:24360837
